BFTC-909
Homo sapiens, Enrichr library DepMap CRISPR GeneDependency CellLines 2023

Set type: genes whose CRISPR knockout reduces the fitness of a cancer cell line
Resource: https://depmap.org/

Genes (405):
AASDHPPT, ACACA, ACTR5, ADAT3, AIFM1, ALG3, ALG5, ALG9, ANAPC13, ANKRD11, ANKRD65, APEX2, ARF1, ARHGAP1, ARHGAP11A, ARHGEF5, ARID2, ARL8B, ARMC5, ARMC6, ARPC2, ARRB1, ASCC3, ATP23, ATP5MC1,
ATP6V0E1, AUP1, AURKAIP1, BAP1, BARD1, BIRC6, BLTP2, BNIP3, BRCA1, BRD1, C18ORF21, C19orf25, C1QTNF4, C3orf38, C8orf33, CACNB3, CAND1, CARM1, CASC3, CATSPER1, CBFB, CCDC12, CCDC6, CCND3, CCNL2,
CDC42EP2, CDC42SE1, CDH2, CDK6, CEPT1, CFDP1, CHD1, CHKA, CHTF18, CIAO2A, CIP2A, CIRSR, CIT, CLK2, CMIP, CNIH4, COA5, COG4, COG6, COG7, COIL, CSH2, CTC1, CUL2, CYB5B,
DAZAP1, DDN, DDX1, DEFB129, DERL2, DNAJA1, DNAJB11, DNLZ, DNM1, DOLK, DOLPP1, DPH1, DPH2, DPH5, DPH6, DPM1, DPM2, DPM3, DPY19L2, DPY30, DROSHA, DUXA, E2F3, EAF1, EDC4,
EFR3A, EGLN1, EMC1, ENO1, EPOP, ESCO2, EXOC8, FAM229A, FAM50A, FASN, FBXO42, FERMT2, FGFBP3, FGFR1, FLCN, FLII, FNDC10, FOSL1, FOXK1, FOXM1, FOXP4, FRS3, GABARAP, GANAB, GATAD2A,
GDI2, GET1, GET4, GGNBP2, GIT2, GLMN, GMNN, GOLGA6B, GOLT1B, GON4L, GPI, H2AC25, H2AC7, H3C1, H3C11, H3C4, HCFC1R1, HEATR3, HEATR6, HECTD1, HEMK2, HEXIM1, HIF1AN, HJV, HMGN1,
HNRNPA2B1, HNRNPF, HOXD13, HSD17B12, HSF1, HUS1, IER3IP1, IGLON5, ILK, IMMT, INHBE, INTS10, ISYNA1, ITGAV, JTB, JUN, JUNB, KAT7, KATNB1, KCNK17, KCTD10, KDM8, KIAA1143, KIF14, KIF2C,
KLF16, KMT5B, KPNA6, KRAS, KRTAP4-3, KRTAP9-6, LAMTOR4, LARP1, LGALS9B, LIN54, LIN9, LLPH, LRRC37A2, LRRC37A3, LSM14A, LUC7L2, MAEA, MAPK1, MAPK14, MARCHF6, MARCHF9, MBTD1, MCMBP, MCPH1, MEAF6,
MECR, MIP, MMP23B, MPV17L2, MSL1, MTA2, MYL6, MZT2A, NAA30, NAA38, NACA2, NCOR2, NCR2, NDUFA13, NDUFV1, NFE2L2, NFE2L3, NFRKB, NISCH, NME2, NPB, NPM3, NR2C2AP, NSMCE1, NSMCE2,
NUDT16L1, NUP58, OLA1, OR4K1, OR6C6, OST4, OTUB1, OXSM, PABIR1, PAK2, PAQR6, PARN, PARS2, PAX8, PDCD5, PDCL, PDCL3, PDS5A, PDZD4, PFDN4, PGLS, PHC1, PI4KB, PIGC, PIGH,
PIK3CA, PIK3R4, PKN2, PLEKHM1, PMVK, PNISR, PNKP, POC1A, POLQ, PPA2, PPP4R3A, PPP6R3, PRCC, PRDM10, PRICKLE4, PRKAR1A, PRKCSH, PRKRIP1, PTBP1, PTK2, PTMS, RAB11A, RAB18, RAB1A, RAB3GAP1,
RAB3GAP2, RAB5C, RAB6A, RAB7A, RANBP1, RANBP3, RANBP9, RBSN, REEP6, RELA, RER1, REV3L, RGP1, RHOA, RHOF, RICTOR, RILP, RMI2, RMND5A, RNF168, RNF40, RPP25L, RPRD1B, RPRD2, RRAGA,
RRAGC, RRP36, RSAD1, RSPH9, SAMD4B, SCAF1, SCG5, SCNM1, SCYL1, SEC23IP, SEC62, SHLD2, SHOC2, SIGLEC11, SLC25A38, SLC2A1, SLC33A1, SLC35B2, SLIRP, SMIM3, SNRNP48, SNRPA, SOS1, SOWAHC, SPAG5,
SPNS1, SPTSSA, STARD7, STK11, STN1, SURF4, SVBP, TACC3, TADA2A, TAF1D, TAFAZZIN, TBC1D10C, TBC1D20, TBL1XR1, TCERG1, TECR, TEFM, TEN1, TFEB, THAP5, THRAP3, TLCD1, TMEM167A, TMEM240, TMEM41B,
TMEM52, TMEM54, TNPO1, TOR2A, TPRKB, TRAPPC13, TRAPPC2L, TREM2, TRIP11, TRMT6, TRMT61A, TSEN34, UBA5, UBA6, UBALD2, UBE2F, UBE2G2, UBE2H, UBE2S, UBE4B, UBR5, UCHL5, UFC1, UFL1, UFM1,
UNC50, USE1, VCL, VMA21, VPS16, VPS26A, VPS29, VPS4A, VPS52, VPS54, VWA1, WAC, WDR26, WDR44, WDR89, WNT1, WRAP53, WWTR1, XAGE3, ZC3H13, ZEB1, ZFC3H1, ZFP36L1, ZFX, ZNF143,
ZNF468, ZNF593, ZNF622, ZNG1A, ZW10
